# retinal detachment

Organism: Rattus norvegicus
Source: Rat Genome Database disease ontology annotations
Evidence codes: IAGP association of genotype and phenotype; IDA direct assay; IEP expression pattern; IMP mutant phenotype; ISO sequence orthology; ISS sequence or structural similarity

Separation of the inner layers of the retina (neural retina) from the pigment epithelium. Retinal detachment occurs more commonly in men than in women, in eyes with degenerative myopia, in aging and in aphakia. It may occur after an uncomplicated cataract extraction, but it is seen more often if vitreous humor has been lost during surgery. (Dorland, 27th ed; Newell, Ophthalmology: Principles and Concepts, 7th ed, p310-12).

Genes annotated directly (37):
- Aifm1 (apoptosis inducing factor, mitochondria associated 1): IEP PMID:11290545; ISO from CTD PMID:18497877
- Apaf1 (apoptotic peptidase activating factor 1): ISO from CTD PMID:18497877
- Apoa4 (apolipoprotein A4): ISO PMID:19081814
- Bnip3 (BCL2 interacting protein 3): IEP PMID:26093278
- Casp3 (caspase 3): ISO from CTD PMID:18497877
- Casp8 (caspase 8): treatment, IEP PMID:28633009
- Casp9 (caspase 9): ISO from CTD PMID:18497877
- Ccl2 (C-C motif chemokine ligand 2): ISO PMID:17284607; ISO PMID:19139725
- Cfh (complement factor H): susceptibility, ISO PMID:18515590
- Chd7 (chromodomain helicase DNA binding protein 7): ISO from ClinVar
- Col2a1 (collagen type II alpha 1 chain): ISO from ClinVar PMID:16752401; ISO PMID:22574936; ISO from CTD PMID:8317498
- Col9a3 (collagen type IX alpha 3 chain): ISO from ClinVar PMID:20301302
- Crb1 (crumbs cell polarity complex component 1): ISO from CTD PMID:11389483
- Crebbp (CREB binding lysine acetyltransferase): ISO from ClinVar PMID:25741868
- Cryba1 (crystallin, beta A1): IAGP PMID:26303524
- Ctnnb1 (catenin beta 1): ISO from ClinVar PMID:25741868
- Edn1 (endothelin 1): ISO PMID:23974951
- Epo (erythropoietin): IEP PMID:17882708 | treatment, IDA PMID:22020175
- Epor (erythropoietin receptor): IEP PMID:17882708
- Fas (Fas cell surface death receptor): IEP PMID:15557468 | treatment, IMP PMID:17923548
- Fbn1 (fibrillin 1): ISO from ClinVar PMID:11700157
- Fgfr1 (Fibroblast growth factor receptor 1): IEP PMID:10670490
- Hp (haptoglobin): ISO from CTD PMID:16597321
- Ikbkg (inhibitor of nuclear factor kappa B kinase regulatory subunit gamma): ISO from ClinVar PMID:25741868
- Il6 (interleukin 6): ISO PMID:1800167; ISO PMID:21978265
- Jak2 (Janus kinase 2): IDA PMID:22251399
- Kras (KRAS proto-oncogene, GTPase): ISO from ClinVar PMID:25741868
- Map1lc3a (microtubule-associated protein 1 light chain 3 alpha): IEP PMID:26093278
- Nf2 (NF2, moesin-ezrin-radixin like (MERLIN) tumor suppressor): ISO from ClinVar PMID:25741868
- Ntrk1 (neurotrophic receptor tyrosine kinase 1): IEP PMID:18097183
- P3h2 (prolyl 3-hydroxylase 2): ISO from ClinVar PMID:24172257
- Pclo (piccolo (presynaptic cytomatrix protein)): ISO from ClinVar PMID:25741868
- Prkcq (protein kinase C, theta): ISO from CTD PMID:26978024; ISS from MouseDO
- Rho (rhodopsin): ISO from ClinVar PMID:10967073
- Tnf (tumor necrosis factor): ISO PMID:21402953 | treatment, IDA PMID:21402953
- Tnfrsf1a (TNF receptor superfamily member 1A): ISO PMID:21402953
- Tnfrsf1b (TNF receptor superfamily member 1B): ISO PMID:21402953

Shown not to apply (1):
- Cfh : no association, ISO PMID:18515590

Further genes annotated to more specific terms (7):
Atoh7 Col18a1 Pak2 Slc16a2 Slc19a1 Tspan12 Xylt2

Identifier: DOID:5327
Synonyms: Retinal Detachments; Retinal Pigment Epithelial Detachment
Parent terms: is a retinal disease
Child terms with annotated genes: Knobloch Syndrome (4); Persistent Hyperplastic Primary Vitreous, Autosomal Recessive (2); Spondyloocular Syndrome, Autosomal Recessive (1); Rhegmatogenous Retinal Detachment, Autosomal Dominant (1)
